Organism: Arabidopsis thaliana
Source: Gene Ontology annotations
Aspect: biological process
Evidence codes: IBA biological aspect of ancestor

Genes annotated directly (2):
- BOU (Mitochondrial substrate carrier family protein): involved in, IBA
- MBAC1 (Mitochondrial substrate carrier family protein): involved in, IBA

GO term: mitochondrial L-ornithine transmembrane transport
The process in which L-ornithine is transported across a mitochondrial membrane, into or out of the mitochondrion.
Identifier: GO:1990575
Parent terms: is a L-ornithine transmembrane transport; is a mitochondrial transmembrane transport
